Organism: Homo sapiens
Source: Harmonizome dataset HMDB Metabolites of Enzymes
Set type: metabolite
Association: protein-metabolite associations by manual literature curation
Measurement: association by literature curation

Genes (77):
PLA2G10 PCTP LYPLA1 PNPLA6 LYPLA2 ATP8B3 PLCD3 PLA2G5 LRAT PLA2G4B PLA2G4D APOA5 PLSCR1 PLTP SCGB1A1 PLA2G12B CHKA ATP11A ATP10B LCAT PLA2G2D ARFGAP1 PLD4 PTDSS1 PITPNM1
PEBP1 ATP8B1 PITPNM2 CLC ATP10A PLA2G2E PLA2G15 SGMS1 PLSCR5 PCYT1B PLA2G4C ATP9A ATP11B PITPNB ATP8A2 CEPT1 PCYT1A PLSCR3 PEBP4 PLD3 PLD2 PLD1 ATP8A1 ATP11C PLA2G3
PLB1 PLD6 MOGAT2 PLSCR2 CHPT1 PLA2G2A ATP8B4 ABCB4 LPCAT1 SGMS2 PLA2G1B PEMT ATP10D PLA2G4A BDH1 PLA2G2F PLA2G4E ATP8B2 LPCAT2 LPCAT3 PITPNA PLA2G4F PITPNM3 PLA2G2C PLSCR4
PLA2G12A PLA2G6

Gene set: PC(18:2(9Z,12Z)/20:5(5Z,8Z,11Z,14Z,17Z))
Link: http://www.hmdb.ca/metabolites/HMDB08149
